# ICD10:F03

Organism: Homo sapiens
Source: DISEASES (Jensen lab), knowledge channel; confidence from 1 to 5

Genes annotated directly (3):
- APP (amyloid beta precursor protein): confidence 4, AmyCo
- SNCA (synuclein alpha): confidence 4, AmyCo | confidence 5, MedlinePlus
- MAPT (microtubule associated protein tau): confidence 4, AmyCo | confidence 5, MedlinePlus

Genes annotated directly: confidence 5, MedlinePlus (5):
APOE CHMP2B GBA1 GRN SNCB
